Organism: Drosophila melanogaster
Source: GTRD 18.06 (part 1 of 2)
Method: at least one ChIP-seq meta-cluster of the factor in the promoter, -1000 to +100 bp from the transcription start site

Bound genes (3730):
14-3-3zeta, 140up, a, a10, Abca3, Abcd1, Abi, abo, Abp1, Acat2, Acbp1, ACC, Acf, achi, Ack-like, Acox57D-p, Acsl, Act5C, Actn3, ACXD, Ada, Ada2b, Adar, Adat1, Adck1,
Adck5, Adf1, Adh, Adhr, Adk2, Adk3, adp, Adss, Afti, ago, AGO1, Agpat2, Agpat3, Agps, Ahcy, AIMP1, Akap200, akirin, Akt, al, Aladin, AlaRS, alc, Ald1, Alg-2,
Alh, ALiX, AlkB, alph, alpha-Cat, alpha-Man-Ia, alpha-Man-Ib, alpha-Man-IIb, alpha-PheRS, alpha-Spec, alpha4GT1, alpha4GT2, alphaCOP, alphaTub84B, Alr, Als2, alt, Amacr, Amph, amrt, amx, ana, ana2, ana3, anchor,
Ank, Ankle2, Ankrd49, anne, anox, Antp, AnxB10, AnxB11, AnxB9, aop, ap, AP-1gamma, AP-1mu, AP-1sigma, AP-2alpha, AP-2mu, AP-2sigma, Apc, APC10, Apc2, Apl, apolpp, app, Appl, Aps,
apt, Aptx, AQP, Arf1, Arf6, Arfrp1, Argk2, Argl, Argp, ArgRS, ari-2, Arl1, Arl2, Arl8, arm, armi, Arms, Arp1, Arp3, Arp53D, Arp8, Arpc5, Ars2, Art3, Art4,
Art7, Art8, arx, Asciz, asf1, ash1, ash2, Ask1, AsnRS, Asph, ASPP, AspRS, AspRS-m, asrij, asRNA:CR11538, asRNA:CR42254, asRNA:CR42547, asRNA:CR43257, asRNA:CR43466, asRNA:CR43470, asRNA:CR43481, asRNA:CR43629, asRNA:CR43723, asRNA:CR43786, asRNA:CR43809,
asRNA:CR43824, asRNA:CR43889, asRNA:CR43898, asRNA:CR43933, asRNA:CR43957, asRNA:CR44019, asRNA:CR44031, asRNA:CR44067, asRNA:CR44147, asRNA:CR44169, asRNA:CR44182, asRNA:CR44291, asRNA:CR44367, asRNA:CR44368, asRNA:CR44381, asRNA:CR44390, asRNA:CR44416, asRNA:CR44512, asRNA:CR44653, asRNA:CR44724, asRNA:CR44793, asRNA:CR44807, asRNA:CR44850, asRNA:CR44866, asRNA:CR44892,
asRNA:CR44959, asRNA:CR44960, asRNA:CR44982, asRNA:CR44989, asRNA:CR45008, asRNA:CR45121, asRNA:CR45134, asRNA:CR45143, asRNA:CR45160, asRNA:CR45162, asRNA:CR45185, asRNA:CR45257, asRNA:CR45264, asRNA:CR45270, asRNA:CR45305, asRNA:CR45341, asRNA:CR45479, asRNA:CR45501, asRNA:CR45549, asRNA:CR45623, asRNA:CR45648, asRNA:CR45738, asRNA:CR45815, asRNA:CR45828, asRNA:CR45873,
asRNA:CR45874, asRNA:CR45895, asRNA:CR45912, asRNA:CR45925, asRNA:CR45928, asRNA:CR45929, asRNA:CR46070, asRNA:CR46082, asRNA:CR46099, asRNA:CR46104, asRNA:CR46105, asRNA:CR46107, asRNA:CR46262, asRNA:CR46263, ast, asun, Asx, Atac3, Atat, Atf3, Atg1, Atg17, Atg18a, Atg18b, Atg2,
Atg3, Atg4b, Atg6, Atg7, Atg8a, ath, atl, ato, ATPCL, ATPsynbeta, ATPsynC, ATPsynD, ATPsynF, ATPsynG, ATPsyngamma, ATPsynO, Atu, Atx2, Atxn7, aurA, aurB, ave, Aven, Awh, Axud1,
B-H1, B-H2, B4, B52, babo, Bacc, ball, Bap111, Bap170, Bap60, barc, baz, bbg, BBS1, BCAS2, Bcat, bchs, bdwf, BEAF-32, beat-IIIc, Bem46, Best2, Bet1, beta'COP, beta-PheRS,
beta-Spec, beta3GalTII, beta4GalNAcTB, betaCOP, betaTub56D, bi, BI-1, bib, Bicra, BigH1, Bin1, bin3, Blm, Blos1, Blos3, Blos4, blot, blow, bmm, bnb, bnl, BOD1, boi, bol, bon,
bonsai, bora, bowl, br, Br140, brat, Brf, brk, brm, Brms1, brn, Brr2, brun, bsd, Bsg, bsk, BTBD9, BtbVII, btd, Btnd, btsz, btz, Buffy, bug, Bug22,
BuGZ, Bulli, bun, bur, bves, bwa, Bx42, c(2)M, c12.1, C15, C3G, ca, cact, cactin, Cad87A, Cad96Cb, Cad99C, Cadps, Caf1-105, cag, CalpA, CalpB, caly, Camp, Cap-D2,
Cap-H2, capt, car, CASK, caup, cav, cbc, Cbp20, Cbp80, Cbs, Ccdc114, CCHa1-R, Cchl, CCKLR-17D3, Ccm3, CCT3, CCT4, CCT5, CCT7, CCT8, CD98hc, CDase, Cdc42, Cdc5, CdGAPr,
Cdk1, Cdk12, Cdk4, Cdk5alpha, Cdk7, cdm, ced-6, CenB1A, cert, cerv, Cf2, Cfp1, cg, CG10026, CG10098, CG10137, CG10147, CG10151, CG10195, CG10214, CG10222, CG1024, CG10274, CG10286, CG10324,
CG10336, CG10338, CG10343, CG10347, CG10348, CG10353, CG10365, CG10376, CG10383, CG10405, CG10418, CG10431, CG10435, CG10445, CG10462, CG10466, CG10467, CG10516, CG10543, CG10576, CG10584, CG10638, CG10646, CG10669, CG10731,
CG10738, CG1074, CG10747, CG10799, CG10802, CG10803, CG10804, CG10859, CG10898, CG10903, CG10904, CG10931, CG10948, CG10949, CG10973, CG1103, CG1105, CG11052, CG11069, CG11076, CG11089, CG11109, CG11122, CG11127, CG11141,
CG11145, CG11149, CG11164, CG11168, CG11170, CG11180, CG11257, CG11279, CG11307, CG11309, CG11333, CG11334, CG11353, CG11357, CG11360, CG11362, CG11367, CG11396, CG11409, CG11413, CG11414, CG11417, CG1142, CG11456, CG1146,
CG11474, CG11523, CG11537, CG11555, CG11563, CG11593, CG11596, CG11601, CG11617, CG11638, CG11655, CG11658, CG11674, CG11679, CG11699, CG11710, CG11723, CG11737, CG11755, CG11771, CG11779, CG11791, CG11839, CG11858, CG11882,
CG11902, CG11927, CG11964, CG11970, CG11975, CG11980, CG11986, CG11999, CG12010, CG12016, CG12025, CG12075, CG12091, CG12096, CG12099, CG12104, CG12129, CG12155, CG12159, CG12170, CG12194, CG12204, CG12206, CG12237, CG12241,
CG12259, CG1227, CG12299, CG12301, CG12316, CG12320, CG12325, CG1233, CG12341, CG12379, CG12384, CG12605, CG1265, CG12659, CG12698, CG1271, CG12746, CG1275, CG12773, CG12811, CG12818, CG12828, CG12849, CG12851, CG12863,
CG12883, CG12895, CG12912, CG12920, CG12948, CG12974, CG1299, CG12991, CG13001, CG13005, CG13016, CG13018, CG13032, CG13082, CG13084, CG13097, CG13101, CG13126, CG13148, CG13151, CG1317, CG13177, CG13295, CG13326, CG13334,
CG13339, CG13344, CG13364, CG13365, CG13373, CG13384, CG13390, CG13392, CG13430, CG1344, CG13484, CG13501, CG1354, CG13560, CG13599, CG13603, CG13609, CG13667, CG13671, CG13689, CG13690, CG13692, CG13698, CG13707, CG13742,
CG13760, CG13771, CG13775, CG13806, CG13807, CG13850, CG13857, CG13871, CG13887, CG13901, CG13907, CG13919, CG13926, CG13928, CG13955, CG13982, CG13994, CG14005, CG14036, CG14043, CG1407, CG14079, CG14104, CG14135, CG1416,
CG14174, CG14183, CG14200, CG14223, CG14230, CG14232, CG14270, CG14285, CG14286, CG14312, CG14339, CG1440, CG14408, CG14411, CG14434, CG14435, CG14478, CG14511, CG14545, CG14562, CG14610, CG14621, CG14641, CG14647, CG14650,
CG14657, CG14664, CG14671, CG14696, CG14757, CG14767, CG14777, CG14795, CG14829, CG14834, CG14860, CG14879, CG14882, CG14903, CG14968, CG14969, CG14971, CG14982, CG15011, CG15083, CG15084, CG15107, CG15111, CG15117, CG15118,
CG15141, CG15208, CG15347, CG15362, CG15365, CG15375, CG15386, CG15387, CG15435, CG15514, CG15525, CG15528, CG15533, CG15601, CG15602, CG15653, CG15706, CG1571, CG15717, CG15739, CG15743, CG15747, CG15771, CG1578, CG15812,
CG15877, CG15891, CG15892, CG15930, CG1607, CG1628, CG1647, CG1662, CG16721, CG16736, CG1677, CG16888, CG16890, CG16896, CG16903, CG16935, CG16974, CG16985, CG16986, CG16989, CG17019, CG17065, CG17068, CG17078, CG17162,
CG17163, CG17207, CG17219, CG17221, CG17233, CG17260, CG17271, CG17327, CG17328, CG17364, CG1737, CG17385, CG1750, CG17574, CG17593, CG17598, CG17600, CG17612, CG17625, CG17636, CG1764, CG17646, CG17658, CG17660, CG17672,
CG17681, CG17734, CG17746, CG17768, CG17776, CG17786, CG17816, CG17841, CG1792, CG17977, CG17985, CG17996, CG18048, CG18081, CG18094, CG1812, CG18135, CG18170, CG18259, CG18262, CG1840, CG18428, CG1847, CG18659, CG18661,
CG18749, CG18766, CG18809, CG1910, CG1965, CG1971, CG1998, CG2004, CG2017, CG2059, CG2063, CG2100, CG2147, CG2162, CG2200, CG2225, CG2246, CG2258, CG2310, CG2321, CG2604, CG2611, CG2614, CG2617, CG2656,
CG2694, CG2698, CG2712, CG2790, CG2818, CG2852, CG2887, CG2906, CG2909, CG2921, CG2924, CG2930, CG2991, CG2993, CG30010, CG30016, CG30020, CG30060, CG3008, CG30089, CG30091, CG30096, CG30105, CG30156, CG30161,
CG30183, CG3032, CG30349, CG3036, CG30389, CG30394, CG30414, CG30427, CG30432, CG3045, CG30466, CG30491, CG30496, CG30503, CG3085, CG3097, CG31021, CG3104, CG31064, CG31100, CG31121, CG31122, CG31125, CG31140, CG31141,
CG31156, CG31211, CG31220, CG31223, CG31321, CG31342, CG31344, CG31381, CG31460, CG31510, CG31523, CG31546, CG31548, CG3156, CG31626, CG3163, CG31633, CG31635, CG31638, CG31643, CG31650, CG31678, CG3168, CG31688, CG31729,
CG31743, CG31751, CG31759, CG3176, CG31776, CG31793, CG31800, CG31869, CG31915, CG31917, CG31922, CG31955, CG31974, CG3198, CG32061, CG32066, CG32075, CG32099, CG32100, CG32104, CG32112, CG32137, CG32147, CG32161, CG32163,
CG32176, CG32202, CG32221, CG32243, CG3226, CG32263, CG32264, CG32276, CG32280, CG32313, CG32407, CG32428, CG32436, CG32448, CG32452, CG32483, CG32533, CG32537, CG32547, CG32576, CG32579, CG32590, CG32599, CG32625, CG32638,
CG32679, CG32706, CG32795, CG32813, CG32814, CG33017, CG3309, CG33107, CG33111, CG33155, CG33158, CG33170, CG33298, CG33331, CG33332, CG3337, CG33493, CG33514, CG33523, CG3358, CG33679, CG3368, CG33695, CG33722, CG33791,
CG33792, CG33932, CG33941, CG33995, CG34012, CG34015, CG3408, CG34117, CG34126, CG34132, CG34136, CG34149, CG34150, CG34163, CG34183, CG34199, CG34200, CG34203, CG34213, CG34228, CG34231, CG34242, CG34250, CG34290, CG34308,
CG34310, CG34315, CG34316, CG34325, CG34347, CG34348, CG34396, CG34404, CG34417, CG34447, CG3448, CG3511, CG3527, CG3534, CG3548, CG3552, CG3594, CG3618, CG3625, CG3632, CG3652, CG3702, CG3726, CG3732, CG3760,
CG3776, CG3777, CG3788, CG3792, CG3803, CG3808, CG3815, CG3817, CG3847, CG3857, CG3862, CG3894, CG3902, CG3909, CG3918, CG3919, CG40191, CG4022, CG4041, CG4042, CG4045, CG40472, CG4069, CG4098, CG4101,
CG4119, CG4199, CG4210, CG42232, CG42239, CG42258, CG42260, CG42272, CG42304, CG42307, CG42324, CG42340, CG42353, CG42360, CG42361, CG42371, CG42374, CG4238, CG4239, CG42391, CG42455, CG42488, CG42497, CG42507, CG42518,
CG42524, CG42542, CG42553, CG42561, CG42568, CG42588, CG42613, CG42637, CG42671, CG42676, CG42697, CG42699, CG42724, CG42806, CG42832, CG42837, CG4291, CG4294, CG4297, CG43062, CG43078, CG43102, CG43103, CG43107, CG4313,
CG4318, CG43190, CG43191, CG43192, CG43273, CG43293, CG43295, CG43317, CG43322, CG43325, CG43342, CG43345, CG43346, CG43367, CG4338, CG4360, CG43658, CG43783, CG43867, CG44000, CG44001, CG44040, CG44088, CG44194, CG4424,
CG44286, CG44325, CG44532, CG4455, CG44838, CG4497, CG45049, CG45087, CG45088, CG45089, CG45100, CG4511, CG45218, CG45263, CG4537, CG45544, CG4572, CG4596, CG4598, CG4610, CG4611, CG4612, CG4617, CG4619, CG46280,
CG46281, CG46312, CG4686, CG4709, CG4733, CG4741, CG4743, CG4789, CG4820, CG4854, CG4860, CG4866, CG4880, CG4927, CG4935, CG4942, CG4949, CG4957, CG4970, CG4972, CG4975, CG4984, CG5001, CG5003, CG5033,
CG5080, CG5098, CG5104, CG5112, CG5116, CG5131, CG5180, CG5191, CG5196, CG5199, CG5214, CG5235, CG5245, CG5250, CG5274, CG5276, CG5281, CG5292, CG5323, CG5326, CG5339, CG5355, CG5359, CG5382, CG5390,
CG5412, CG5439, CG5446, CG5466, CG5498, CG5500, CG5543, CG5554, CG5555, CG5569, CG5592, CG5664, CG5674, CG5721, CG5727, CG5731, CG5742, CG5746, CG5757, CG5776, CG5793, CG5805, CG5808, CG5815, CG5846,
CG5853, CG5861, CG5877, CG5880, CG5916, CG5953, CG5961, CG5986, CG6005, CG6006, CG6040, CG6051, CG6066, CG6073, CG6136, CG6153, CG6163, CG6171, CG6178, CG6191, CG6204, CG6276, CG6282, CG6294, CG6299,
CG6321, CG6409, CG6424, CG6425, CG6426, CG6454, CG6479, CG6565, CG6567, CG6610, CG6650, CG6664, CG6674, CG6693, CG6700, CG6707, CG6761, CG6785, CG6805, CG6813, CG6847, CG6891, CG6923, CG6928, CG6937,
CG6951, CG6959, CG6961, CG6962, CG6983, CG7044, CG7071, CG7099, CG7115, CG7130, CG7148, CG7156, CG7166, CG7168, CG7182, CG7183, CG7194, CG7202, CG7208, CG7218, CG7220, CG7222, CG7227, CG7239, CG7246,
CG7369, CG7376, CG7381, CG7386, CG7394, CG7430, CG7453, CG7484, CG7512, CG7530, CG7536, CG7544, CG7546, CG7550, CG7556, CG7564, CG7601, CG7655, CG7656, CG7720, CG7728, CG7739, CG7744, CG7745, CG7747,
CG7772, CG7810, CG7849, CG7879, CG7914, CG7920, CG7943, CG7966, CG7970, CG7974, CG7985, CG7988, CG7991, CG7997, CG8004, CG8010, CG8036, CG8042, CG8043, CG8066, CG8067, CG8079, CG8093, CG8097, CG8132,
CG8155, CG8172, CG8176, CG8180, CG8187, CG8188, CG8191, CG8202, CG8206, CG8209, CG8230, CG8272, CG8281, CG8289, CG8298, CG8300, CG8312, CG8314, CG8319, CG8320, CG8321, CG8323, CG8360, CG8366, CG8388,
CG8389, CG8399, CG8401, CG8414, CG8420, CG8441, CG8460, CG8478, CG8507, CG8526, CG8531, CG8547, CG8569, CG8578, CG8613, CG8642, CG8673, CG8726, CG8778, CG8788, CG8814, CG8818, CG8833, CG8839, CG8841,
CG8860, CG8908, CG8924, CG8929, CG8944, CG8950, CG8993, CG9008, CG9067, CG9084, CG9114, CG9117, CG9132, CG9147, CG9154, CG9166, CG9205, CG9231, CG9257, CG9281, CG9300, CG9302, CG9330, CG9331, CG9386,
CG9393, CG9406, CG9410, CG9426, CG9427, CG9515, CG9577, CG9578, CG9588, CG9609, CG9626, CG9641, CG9646, CG9662, CG9667, CG9674, CG9691, CG9705, CG9727, CG9775, CG9784, CG9801, CG9815, CG9849, CG9853,
CG9875, CG9886, CG9896, CG9915, CG9921, CG9922, CG9932, CG9948, CG9961, CG9986, CG9992, CG9997, Charon, chas, chb, Chc, Chchd2, Chchd3, Chd1, CHES-1-like, Chi, chic, chinmo, ChLD3, CHOp24,
Chrac-16, chrb, Chro, Chsy, Cht11, Cht8, cid, cin, cindr, Cip4, Cisd2, Ciz1, Cka, CkIalpha, CkIIalpha, CkIIalpha-i1, ckn, cl, Clc, Clic, CLIP-190, Cln7, Clp, ClpX, clu,
cm, cmb, CNBP, cnir, cnn, Cnot4, Coa7, Coa8, Cog7, cold, colt, conu, conv, Coop, Coq3, Coq4, Coq7, Corin, corolla, Cortactin, cos, Cox10, Cox17, COX5A, COX6B,
COX7AL, COX7AL2, COX7B, COX7C, COX7CL, COX8, Cp190, cpb, Cpes, cpo, Cpr, Cpr47Eg, Cpsf100, Cpsf160, Cpsf73, CR15345, CR18217, CR33221, CR33222, CR42875, CR43142, CR43240, CR45315, CR45716, Crag,
crc, CrebB, croc, crok, crol, CROT, crp, crq, Csk, CSN1b, CSN4, CSN7, CSN8, Csp, CstF64, csul, ct, CtBP, CTCF, Ctf4, CtIP, Ctl2, ctp, CtsB, CtsL1,
Ctu2, cu, Cubn2, cuff, Cul1, Cul3, Cul5, cv, cv-2, CycC, CycE, CycG, CycH, CycY, Cyfip, Cyp6a20, Cyp6a22, Cyp6u1, Cyp9f2, cyr, CysRS, CysRS-m, Cyt-b5, Cyt-c-d, Cyt-c1,
D19A, D19B, DAAM, Daao1, Dab, Dad, daed, Dap160, dar1, Dark, Daxx, Dbct, dbe, Dbp21E2, DCAF12, DCP2, DCTN2-p50, DCTN6-p27, Dd, Ddx1, Deaf1, DEF8, Dek, Den1, DENR,
Desat1, Det, Dg, dgo, Dgp-1, dgt5, dgt6, Dh44, Dhc36C, Dhdds, Dhod, Dhpr, Dhps, Dhx15, Dic1, didum, Diedel, dikar, Dip-C, DIP-epsilon, Dis3, disp, Dlc90F, dlg1, Dlic,
Dlip1, Dll, dlt, dmrt93B, dmt, DnaJ-1, DnaJ-60, DnaJ-H, DNAlig1, dnk, dnt, Dnz1, dob, dock, Dok, dome, dos, Dp, Dp1, dpa, DPCoAC, Dph1, Dph4, Dph5, Dpit47,
Dpm1, Dpm2, dpn, dpp, DppIII, dpr1, dpr19, dpy, Drat, Dref, Drep2, Drep4, Drice, drk, Droj2, drosha, Drsl6, ds, Dsor1, dsx, dtn, Dtwd2, Duba, DUBAI, Duox,
dup, Dus3, dUTPase, dve, dx, E(bx), E(Pc), e(r), E(spl)m2-BFM, E(spl)m3-HLH, E(spl)m7-HLH, E(var)3-9, e(y)2, E23, Eaf6, ear, east, Eato, Eb1, ebd1, ebo, ecd, eco, Edem1, Edem2,
eEF1delta, Efa6, eff, Efr, eg, eIF2Bdelta, eIF2Bepsilon, eIF2Bgamma, eIF3b, eIF3i, eIF3l, eIF4A, eIF4E1, eIF4E6, eIF4G2, eIF4H1, eIF5, eIF6, Eip74EF, Eip75B, Eip78C, elm, Elovl7, Elp1, Elp3,
Elp6, Elys, emb, emc, EMC1, EMC2A, EMC6, EndoGI, endos, enok, Enoph, Epg5, Epp, eRF1, eRF3, Ero1L, ERp44, ERR, esn, Etfb, Etl1, Ets21C, Ets96B, Evi5, exd,
Exn, Exo84, exu, eya, f-cup, Fadd, Fak, FAM21, Fas2, Fas3, Fatp1, FBgn0010812, FBgn0015393, FBgn0026370, FBgn0027341, FBgn0028336, FBgn0031842, FBgn0033356, FBgn0035416, FBgn0035987, FBgn0036999, FBgn0037010, FBgn0037645, FBgn0038639, FBgn0052226,
FBgn0053199, FBgn0082953, FBgn0086044, FBgn0086082, FBgn0259700, FBgn0259822, FBgn0259979, FBgn0260441, FBgn0261014, FBgn0261353, FBgn0261381, FBgn0263039, FBgn0263740, FBgn0264751, FBgn0264816, FBgn0265182, FBgn0265189, FBgn0265190, FBgn0265434, FBgn0266421, FBgn0266441, FBgn0266452, FBgn0267912, FBgn0285962, fbl,
Fbw5, Fbxl4, Fbxl7, Fbxo42, Fcp1, Fdx2, FeCH, Fen1, Fer1HCH, Fer2LCH, fh, Fib, Fibp, Fim, fipi, Fis1, Fitm, fiz, fj, Fkbp14, Fkbp39, Fkbp59, fl(2)d, Flacc, Flad1

Factor: Kdm5 (Lysine demethylase 5)
